Relations of Homo sapiens SLCO2B1 in curated interaction databases, through Pathway Commons

SLCO2B1 interacts with ALDH2 (HPRD) [PMID 16169070]; ANXA3 (HPRD) [PMID 16169070]; APP (BioGRID) [PMID 21832049]; ATF3 (HPRD) [PMID 16169070]; BCR (HPRD) [PMID 16169070]; BTBD2 (HPRD) [PMID 16169070]; CRCT1 (HPRD) [PMID 16169070]; DGKD (HPRD) [PMID 16169070]; EPB41L3 (HPRD) [PMID 16169070]; ERH (HPRD) [PMID 16169070]; ETHE1 (HPRD) [PMID 16169070]; GIPC2 (HPRD) [PMID 16169070]; GSTM4 (HPRD) [PMID 16169070]; HSPB1 (HPRD) [PMID 16169070]; KRAS (BioGRID) [PMID 30639242]; MAD2L1BP (HPRD) [PMID 16169070]; NACA (HPRD) [PMID 16169070]; NREP (HPRD) [PMID 16169070]; PAEP (HPRD) [PMID 16169070]; PAFAH1B3 (HPRD) [PMID 16169070]; PCDHA4 (HPRD) [PMID 16169070]; PRMT1 (HPRD) [PMID 16169070]; PSMD11 (HPRD) [PMID 16169070]; RPP14 (HPRD) [PMID 16169070]; S100A8 (HPRD) [PMID 16169070].
SLCO2B1 interacts with SEPHS1 (HPRD) [PMID 16169070]; SERPINB9 (HPRD) [PMID 16169070]; SULT1E1 (HPRD) [PMID 16169070]; TMSB4X (HPRD) [PMID 16169070]; UBE2V2 (HPRD) [PMID 16169070].